Organism: Homo sapiens
Source: miEAA, NPInter mature

microRNAs (44):
- hsa-miR-3143
- hsa-miR-16-2-3p
- hsa-miR-126-3p
- hsa-miR-3164
- hsa-miR-643
- hsa-miR-2116-3p
- hsa-miR-4310
- hsa-miR-576-3p
- hsa-miR-339-3p
- hsa-miR-582-3p
- hsa-miR-3154
- hsa-miR-195-3p
- hsa-miR-10a-3p
- hsa-miR-26a-1-3p
- hsa-miR-125b-2-3p
- hsa-miR-762
- hsa-miR-4251
- hsa-miR-3145-3p
- hsa-miR-302c-3p
- hsa-miR-26a-2-3p
- hsa-miR-493-3p
- hsa-miR-630
- hsa-miR-578
- hsa-miR-376a-5p
- hsa-miR-4306
- hsa-miR-421
- hsa-miR-1305
- hsa-miR-590-3p
- hsa-miR-3179
- hsa-miR-523-3p
- hsa-miR-185-3p
- hsa-miR-501-3p
- hsa-miR-25-3p
- hsa-miR-1301-3p
- hsa-miR-3132
- hsa-miR-10b-3p
- hsa-miR-1203
- hsa-miR-543
- hsa-miR-1244
- hsa-miR-3119
- hsa-miR-3186-3p
- hsa-miR-505-3p
- hsa-miR-4272
- hsa-miR-1262

microRNA set: BCL6
